# fructose transmembrane transporter activity

Organism: Sus scrofa
Source: Gene Ontology annotations
Aspect: molecular function
Evidence codes: IBA biological aspect of ancestor; IEA electronic annotation; ISS sequence or structural similarity

Enables the transfer of fructose from one side of a membrane to the other. Fructose exists in a open chain form or as a ring compound. D-fructose is the sweetest of the sugars and is found free in a large number of fruits and honey.

Genes annotated directly (5):
- SLC2A2 (solute carrier family 2 member 2): enables, IEA; ISS
- SLC2A5 (solute carrier family 2 member 5): enables, IEA; IBA
- SLC2A7 (solute carrier family 2 member 7): enables, IEA
- SLC2A8 (solute carrier family 2 member 8): enables, IEA
- SLC2A9 (solute carrier family 2 member 9): enables, IEA

Shown not to apply (1):
- SLC2A3 (solute carrier family 2 member 3): enables, ISS

Further genes annotated to more specific terms (1):
- SLC5A10 (solute carrier family 5 member 10)

Identifier: GO:0005353
Synonyms: fructose permease activity; fructose porter activity
Parent terms: is a hexose transmembrane transporter activity
Child terms with annotated genes: fructose:sodium symporter activity (1)
